# epigenetic regulation of gene expression

Organism: Drosophila melanogaster
Source: Gene Ontology annotations
Aspect: biological process
Evidence codes: IBA biological aspect of ancestor; IDA direct assay; IEA electronic annotation; IMP mutant phenotype

A process that modulates the frequency, rate or extent of gene expression through chromatin remodeling either by modifying higher order chromatin fiber structure, nucleosomal histones, or cytosine methylation of DNA. Once established, this regulation may be maintained over many cell divisions. It can also be heritable in the absence of the instigating signal.

Genes annotated directly (5):
- caly (calypso): involved in, IDA PMID:20436459
- bsd (back seat driver): involved in, IMP PMID:24614804
- Hmt4-20 (Histone methyltransferase 4-20): involved in, IMP PMID:15145825
- Asx (Additional sex combs): involved in, IMP PMID:20436459
- egg (eggless): involved in, IMP PMID:17652514

Genes annotated directly: involved in, IEA (14):
Opbp, CG11247, Clamp, mle, scrt, su(Hw), enok, Tdg, Tet, CG1602, CG4496, CG3407, CG18171, Phs

Genes annotated directly: involved in, IBA (6):
- G9a (G9a)
- CG5013 (uncharacterized protein)
- Su(var)3-3 (Suppressor of variegation 3-3)
- HDAC4 (Histone deacetylase 4)
- HDAC11 (Histone deacetylase 11)
- HDAC3 (Histone deacetylase 3)

Further genes annotated to more specific terms (193):
pho, lncRNA:roX2, rept, Panx, Su(var)205, His1:CG33828, Mi-2, His2A:CG33814, Mnn1, Mt2, Arp6, His2A:CG33832, Pp2C1, His2A:CG33862, htt, Sxl, Su(var)3-9, Ibf1, phol, His1:CG33804, Top3beta, Nxt1, His2A:CG33865, Ndf, loqs,
Gas41, Dp1, Su(z)2, Su(var)2-HP2, arx, lolal, ash1, Set2, nxf2, mof, Rm62, His2A:CG33850, Elp1, CG10931, His1:CG33819, His1:CG33831, Lam, tefu, His1:CG33825, lncRNA:roX1, Nup93-1, scny, rhi, JIL-1, Mettl3,
Sce, Psc, CTCF, dop, psq, Atf-2, ash2, His1:CG31617, Pcf11, CG8289, ctp, Mgtor, His2A:CG33844, His1:CG33849, Spt5, Parg, CG5877, Hat1, Cp190, Iswi, Mekk1, dikar, Elba3, Spps, His1:CG33813,
tara, msl-2, SuUR, AGO1, Set8, yuri, His1:CG33864, piwi, BubR1, Lhr, His2A:CG33856, HP6, His1:CG33837, CoRest, CG6204, Ibf2, Pcl, jing, MBD-like, ph-d, HP1e, His2A:CG33838, e(y)2, Etl1, HP1b,
cid, NSD, His2A:CG33859, His1:CG33810, lncRNA:flam, His1:CG33846, Kr, ADD1, esc, Elba2, ph-p, dpn, LamC, His2A:CG33820, chm, Scm, tna, AGO2, Su(var)3-7, Su(z)12, His1:CG33840, His1:CG33822, escl, Tdrd3, scf,
msl-1, HDAC1, CG10038, vir, gpp, His1:CG33843, Elba1, E(z), Oxp, His2Av, wash, His2A:CG33835, tou, Caf1-55, aub, wds, spn-E, CG7137, Jarid2, Ada3, His2A:CG33853, CG8677, sov, His2A:CG33841, XNP,
His2A:CG33826, His2A:CG33847, Top2, His2A:CG33808, Sirt2, wde, His1:CG33852, Chro, His2A:CG33817, z, His2A:CG31618, His2A:CG33823, Trl, lwr, Unr, wge, Su(var)2-10, Hmr, Smyd5, mute, His2A:CG33829, Dcr-2, corto, Fmr1, MRG15,
mael, MEP-1, Nup153, ocm, upSET, Sfmbt, Hers, His1:CG33816, Sirt1, Utx, Ulp1, Bin1, msl-3, Sumo, Setx, brm, Pc, HP1c

Identifier: GO:0040029
Synonyms: regulation of gene expression, epigenetic
Parent terms: is a chromatin remodeling; is a regulation of gene expression
Child terms with annotated genes: sex-chromosome dosage compensation (27); epigenetic programming of gene expression (2); negative regulation of gene expression, epigenetic (168); positive regulation of gene expression, epigenetic (16)
